Organism: Mus musculus
Source: Alliance of Genome Resources disease annotations
Evidence codes: IEA electronic annotation

Associated genes (2):
- Ebp (EBP cholestenol delta-isomerase): implicated via orthology, IEA based on EBP (Hsa)
- Msmo1 (methylsterol monoxygenase 1): implicated via orthology, IEA based on msmo1 (Dre)

Further genes annotated to more specific terms (7):
- Agps (alkylglycerone phosphate synthase)
- Far1 (fatty acyl CoA reductase 1)
- Gnpat (glyceronephosphate O-acyltransferase)
- Hdac6 (histone deacetylase 6)
- Nsdhl (NAD(P) dependent steroid dehydrogenase-like)
- Pex5 (peroxisomal biogenesis factor 5)
- Pex7 (peroxisomal biogenesis factor 7)

Disease: chondrodysplasia punctata
A syndrome that is characterized by abnormal calcification of the epiphyses, causing stippling in radiography.
Identifier: DOID:2581
Synonyms: chondrodysplasia calcificans congenita; chondrodysplasia punctata congenita; chondrodysplasia punctata syndrome; chondrodystrophia calcificans congenita; dysplasia epiphysialis punctata; stippled epiphyses
Parent terms: is a monogenic disease; is a syndrome; is a osteochondrodysplasia
Child terms with annotated genes: X-linked chondrodysplasia punctata 1 (2); X-linked chondrodysplasia punctata 2 (2); rhizomelic chondrodysplasia punctata (5)
